Compounds and their targets, Probes & Drugs
Organism: Homo sapiens
Each line gives the genes, then the name.

PF3D7_0925700 (biochemical pActivity 8.4); HDAC6 (cellular pActivity 7.19); HDAC1 (cellular pActivity 7.07) -> compound 1u [PMID: 30245402]
PF3D7_0925700 (biochemical pActivity 8.44) -> JX21108
PF3D7_0925700 (biochemical pActivity 8.9) -> JX35
PF3D7_1023200 (inhibitor; covalent); PYRF (inhibitor; covalent); UMPS (inhibitor; covalent) -> PD193329
PF3D7_1126000 (biochemical pActivity 6.8); TARS1 (biochemical pActivity 7.82) -> PD059672
PF3D7_1127100 (biochemical pActivity 5.3; cellular pActivity 5.32) -> PD005903
PF3D7_1127100 (biochemical pActivity 6.16; cellular pActivity 4.99); DUT (biochemical pActivity 4.77) -> PD179245
PF3D7_1251700 (biochemical pActivity 5.77) -> Indolmycin
PF3D7_1328100 (inhibitor; covalent) -> PD195128
PF3D7_1350100 (biochemical pActivity 6.57) -> LysRs-IN-2
PF3D7_1350100 (biochemical pActivity 6.92) -> CLADOSPORIN
PF3D7_1420600 (biochemical pActivity 4.85) -> CJ-15,801
PF3D7_1438500 (biochemical pActivity 7.28) -> AN3661
PF3D7_1443900 (biochemical pActivity 5.05); HSP90AA1 (biochemical pActivity 5.38) -> PD011281
PF3D7_1443900 (biochemical pActivity 5.28); HSP90AA1 (biochemical pActivity 5.39) -> Jasplakinolide
PF3D7_1443900 (biochemical pActivity 5.42); HSP90AA1 (biochemical pActivity 5.56) -> PD011403
PF3D7_1443900 (biochemical pActivity 5.78); HSP90AA1 (biochemical pActivity 5.75) -> PD231387
PF3D7_1443900 (biochemical pActivity 6.25); RTT109 (biochemical pActivity 5.2); HSP90AA1 (biochemical pActivity 6.08) -> PD148109
PF3D7_1443900 (biochemical pActivity 6.41); HSP90AA1 (biochemical pActivity 5.39); RORC (biochemical pActivity 4.75) -> PD230499
PF3D7_1443900 (biochemical pActivity 6.66) -> MUCONOMYCIN A
PF3D7_1443900 (biochemical pActivity 8.15) -> PD218241
PFE1050W (biochemical pActivity 5.68); AHCY (biochemical pActivity 4.8) -> PD182640
PFF0160C (biochemical pActivity 4.53); DHODH (biochemical pActivity 4.89) -> PD185035
PFF0160C (biochemical pActivity 4.64); DHODH (biochemical pActivity 6.64) -> PD062093
PFF0160C (biochemical pActivity 4.72); DHOD (biochemical pActivity 4.72) -> WAY-312673
PFF0160C (biochemical pActivity 4.79); DHODH (biochemical pActivity 5.52); DHOD (biochemical pActivity 4.79) -> PD179719
PFF0160C (biochemical pActivity 4.85); DHOD (biochemical pActivity 4.85) -> WAY-304457
PFF0160C (biochemical pActivity 5.34); DHOD (biochemical pActivity 5.34) -> WAY-312484
PFF0160C (biochemical pActivity 5.35) -> (S)-DSM1465
PFF0160C (biochemical pActivity 5.67) -> PD231349
PFF0160C (biochemical pActivity 6.66) -> MMV011259
PFF0160C (biochemical pActivity 6.89) -> Amb69119
PFF0160C (biochemical pActivity 7.05) -> MMV011256
PFF0160C (biochemical pActivity 7.61); DHODH (inhibitor; biochemical pActivity 4.0) -> DSM421
PFF0160C (biochemical pActivity 7.7); CYP3A4 (biochemical pActivity 5.26); CYP3A5 (biochemical pActivity 5.26) -> DSM502
PFF0160C (inhibitor) -> PD004605
PFF0160C (inhibitor) -> UNDECYLAMINE-N,N-DIMETHYL-N-OXIDE
PFF0160C (inhibitor) -> Capric dimethyl amine oxide
PFG6PD (biochemical pActivity 5.14) -> ML276 Analog
PFG6PD (biochemical pActivity 5.26) -> ML276 Analog
